Gene set: SUZ12-17339329
Species: Mus musculus
Database: Enrichr library ESCAPE
Study: PMID:17339329
Set type: gene sets from embryonic stem cell studies: binding targets, perturbation responses, interactions and screen hits
Resource: http://www.maayanlab.net/ESCAPE/

Up-regulated or higher (315):
2610305J24Rik, Abracl, Abtb2, Acsl4, Acta1, Actc1, Actn1, Adk, Ahnak, Aif1l, Akt1, Amfr, Ammecr1l, Amotl1, Amotl2, Anxa1, Anxa2, Anxa3, Anxa5, App, Arap3, Arl4c, Axl, B2m, Bach2,
Baz1a, BC005512, Bdnf, Bhlhe40, Bmp1, Bmp2, Bmp4, Bnip2, Btg2, C130006E23, Ca3, Cald1, Capn2, Cav1, Cav2, Cavin1, Ccn1, Ccn4, Cd151, Cd24a, Cd276, Cdc50a, Cdh2, Cdk6, Cdkn1a,
Cdkn2b, Cfl2, Cgn, Cited2, Cldn12, Clic1, Cmtm3, Cmtm7, Cnn1, Cnn2, Col11a1, Col1a1, Col1a2, Col3a1, Col4a5, Col5a1, Colec12, Coro1c, Cpe, Crlf1, Crmp1, Cryab, Csf1, Csn3, Csnk1g1,
Csrp1, Ctse, Ctxn1, Cxadr, Cyfip2, Cyp1b1, D030029J20Rik, Dbn1, Dcbld2, Ddx6, Dock11, Dpysl2, Dsp, Dspp, Dusp1, Dusp14, Dusp4, Dusp6, Dyrk2, Efemp1, Efna5, Eid1, Eloc, Elovl1, Epha1,
Errfi1, Ets1, Fam107b, Farp1, Flna, Flnc, Flrt3, Fn1, Fosl2, Foxp1, Frmd4b, Fzd2, Gap43, Gbp2, Gbp2b, Ghr, Gli3, Glipr2, Gmfb, Gnas, Gng2, Gng3, Gpc4, Gprc5a, Grb10,
Gsn, Hacd1, Hbegf, Hmga2, Hmgn3, Hs6st2, Id2, Idi1, Ier3, Ier5, Igfbp4, Igfbp5, Ilk, Irs1, Itga3, Itgav, Itgb1, Jag1, Jun, Kctd10, Kif5c, Klf6, Klf7, Klhdc2, Kpna4,
Krt18, Krt19, Krt8, Lgals1, LHFP, Limd1, Limd2, Loxl2, Lpar4, Lpgat1, Lpp, Lratd2, Lrp8, Ltb, Marcks, Marveld2, Meg3, Metrnl, Mllt11, Mmp14, Msn, Mtpn, Myadm, Myh10, Myo1c,
Ncs1, Nefl, Myc, Nol6, Npnt, Nr6a1, Nrep, Nt5e, Nuak1, ODZ3, Or1x2, Palld, Parva, Pawr, Pdgfb, Pdlim3, Pdlim5, Pdlim7, Pea15a, Perp, Phc2, Phip, Phlda1, Phldb2, Pik3r3,
Pitx2, Pkia, Pkp2, Plin2, Plk2, Plod2, Poglut2, Ppbp, Ppp1r18, Prickle1, Prnp, Prom1, Prpf40a, Prss23, Cap1, Prtg, Ptpn12, Pwwp3b, Pxdn, Pmp22, Rab34, Ramp2, Rap2b, Rbms1, Rbp1,
Rcn2, Rdh10, Reep3, Rhob, Rhobtb3, Rian, Rnd3, Ro60, Rps6ka3, Rras2, Rtn3, Ryk, S100a10, S100a6, Scd2, Scoc, Sdc1, Selenow, Sema3c, Sema3e, Serpinb9, Serpinh1, Sertad4, Setd7, Sp5,
Sh3bgrl, Sh3glb1, Sh3pxd2a, Shb, Skil, Slc18a1, Slc25a24, Slc39a6, Smo, Soat1, Socs6, Sox11, Sox4, Sprr2a1, Spsb1, Steap1, Steap2, Stmn2, Stx6, Sulf1, Suz12, Synpo2l, Syt11, Tagln, Tagln2,
Tceal8, Tcf12, Tcpm1, te, Tes, Tgfb1i1, Tgfb2, Thbs1, Timp2, Tmbim1, Tmem123, Tmem43, Tmem47, Tmprss2, Tnfrsf12a, Tnfrsf19, Tpm2, Tpm4, Trib1, Tspan2, Tspan9, Ttyh3, Tuba1a, Tubb6, Ube2e1,
Ube2j1, Vcan, Vcl, Vgll3, Vim, Wls, Wnk1, Wnt4, Wwtr1, Yaf2, Zdhhc9, Zfp266, Zfp52, Zmynd8, Zyx

Down-regulated or lower (109):
8030474K03Rik Acaa2 Agtrap Aire Ak7 Aldh6a1 Aqp3 Ass1 BC032203 Bclaf3 C230088H06Rik Calcoco2 Cdc5l Cenpm Chac1 Chchd10 Cobl Coxfa4l3 Cyct Cyp2s1 Dnajc6 Dnmt3l Enah Epop Esrrb
Fabp3 Fbxo15 Fmr1nb Fntb Fthl17e Gabarapl2 Gjb3 Gm2a Gstp1 Hdac6 Hesx1 Hprt1 Hsf2bp Htra1 Ifitm1 Impa2 Ipmk Itpr3 Jam2 Khdc3 Klf2 Klf4 Klhl13 Kmt2c Lama1
Laptm5 Liph Lrrc2 Ly6g6e Manba Morc1 Mov10 Mreg Msc Mt1 Mtmr12 Mybl2 Mylpf Nanog Nckap1 Nfatc2ip Nphs1 Npl Nr0b1 Ooep Otx2 Pck2 Pfkp Phf11d Plekha4
Psma8 Rdm1 Rhox5 Rhox6 Rnf125 Rnf17 Rpap1 Rpl39l Rpp25 Satb2 Sema4b Spp1 Slc25a20 Slc29a1 Slc39a4 Sord Tbx3 Tcl1 Tet2 Tex15 Tex19.1 Tfcp2l1 Tfpi Tm7sf3 Tmem40
Tmem64 Trap1a Trib3 Ulk1 Upp1 Usp9x Wnk3 Xlr4b Zc3hav1
